# nucleic acid phosphodiester bond hydrolysis (GO:0090305)

Organism: Homo sapiens
Source: miEAA, GO Annotations indirect mature

microRNAs (269):
hsa-miR-6719-3p, hsa-miR-214-5p, hsa-miR-3927-3p, hsa-miR-129-5p, hsa-miR-3150b-3p, hsa-miR-7703, hsa-miR-6809-3p, hsa-miR-4689, hsa-miR-6849-3p, hsa-miR-5692c, hsa-miR-6762-3p, hsa-miR-369-3p, hsa-miR-5189-5p, hsa-miR-4795-5p, hsa-miR-6727-3p, hsa-miR-3074-5p, hsa-miR-499a-3p, hsa-miR-4768-5p, hsa-miR-6846-5p, hsa-miR-8485, hsa-miR-378a-5p, hsa-miR-18b-3p, hsa-miR-485-3p, hsa-miR-548a-5p, hsa-miR-7702,
hsa-miR-548s, hsa-miR-1182, hsa-miR-6823-3p, hsa-miR-511-5p, hsa-miR-4257, hsa-miR-4451, hsa-miR-183-5p, hsa-miR-548ay-5p, hsa-miR-335-3p, hsa-miR-544b, hsa-miR-2114-3p, hsa-miR-548d-3p, hsa-miR-6747-3p, hsa-miR-664a-5p, hsa-miR-548i, hsa-miR-6817-5p, hsa-miR-3156-5p, hsa-miR-5583-5p, hsa-miR-559, hsa-miR-3974, hsa-miR-4756-3p, hsa-let-7f-5p, hsa-miR-4786-5p, hsa-miR-7113-5p, hsa-miR-4251,
hsa-miR-8073, hsa-miR-153-5p, hsa-miR-24-3p, hsa-miR-140-5p, hsa-miR-4496, hsa-miR-548an, hsa-miR-6847-3p, hsa-miR-3129-3p, hsa-miR-3178, hsa-miR-5093, hsa-miR-548av-3p, hsa-miR-6811-3p, hsa-miR-4684-5p, hsa-miR-6830-3p, hsa-miR-33a-3p, hsa-miR-433-5p, hsa-miR-5692b, hsa-miR-548ap-5p, hsa-miR-508-5p, hsa-miR-548ac, hsa-miR-6860, hsa-miR-484, hsa-miR-612, hsa-miR-548w, hsa-miR-548ad-5p,
hsa-miR-4649-5p, hsa-miR-4769-3p, hsa-miR-1304-3p, hsa-miR-136-5p, hsa-miR-5088-3p, hsa-miR-362-3p, hsa-miR-548as-5p, hsa-miR-130b-5p, hsa-miR-221-5p, hsa-miR-661, hsa-miR-499b-3p, hsa-let-7b-5p, hsa-miR-4252, hsa-miR-3929, hsa-miR-4639-3p, hsa-miR-7160-5p, hsa-miR-5584-5p, hsa-miR-6124, hsa-miR-409-3p, hsa-miR-548av-5p, hsa-miR-610, hsa-miR-7162-3p, hsa-miR-4478, hsa-miR-1237-5p, hsa-miR-6840-5p,
hsa-miR-6882-5p, hsa-miR-6716-3p, hsa-miR-4261, hsa-miR-34a-5p, hsa-miR-548n, hsa-miR-3938, hsa-miR-155-5p, hsa-miR-6833-3p, hsa-miR-665, hsa-miR-3127-3p, hsa-miR-548ah-3p, hsa-miR-548b-5p, hsa-miR-6512-3p, hsa-miR-335-5p, hsa-miR-3187-5p, hsa-miR-485-5p, hsa-miR-6794-3p, hsa-miR-548h-5p, hsa-miR-379-5p, hsa-miR-548ak, hsa-miR-4794, hsa-miR-7152-5p, hsa-miR-4727-5p, hsa-miR-6734-3p, hsa-miR-548am-3p,
hsa-miR-4279, hsa-miR-6888-5p, hsa-miR-628-5p, hsa-let-7e-5p, hsa-miR-483-3p, hsa-miR-548l, hsa-miR-4726-5p, hsa-miR-548ab, hsa-miR-1247-3p, hsa-miR-202-3p, hsa-miR-6807-5p, hsa-miR-4324, hsa-miR-374b-5p, hsa-miR-6884-5p, hsa-miR-4784, hsa-miR-26b-5p, hsa-miR-4704-5p, hsa-miR-4753-3p, hsa-miR-548ae-3p, hsa-miR-885-5p, hsa-miR-548bb-3p, hsa-miR-4488, hsa-miR-646, hsa-miR-6831-5p, hsa-let-7d-5p,
hsa-miR-4683, hsa-miR-3613-3p, hsa-miR-6720-5p, hsa-let-7c-5p, hsa-miR-6502-3p, hsa-miR-215-5p, hsa-miR-548c-3p, hsa-miR-6847-5p, hsa-miR-4284, hsa-miR-6770-5p, hsa-miR-548am-5p, hsa-miR-548z, hsa-miR-3157-3p, hsa-miR-3184-3p, hsa-miR-6793-3p, hsa-miR-651-3p, hsa-miR-6829-5p, hsa-miR-548y, hsa-miR-548c-5p, hsa-miR-3679-3p, hsa-miR-1297, hsa-miR-8062, hsa-miR-548aq-5p, hsa-miR-5087, hsa-miR-4697-5p,
hsa-miR-766-3p, hsa-miR-1200, hsa-miR-3926, hsa-miR-383-3p, hsa-miR-6513-3p, hsa-miR-3667-3p, hsa-miR-548j-3p, hsa-miR-4465, hsa-miR-4793-3p, hsa-miR-1285-3p, hsa-miR-539-3p, hsa-miR-6514-3p, hsa-miR-3529-5p, hsa-miR-615-3p, hsa-miR-1237-3p, hsa-miR-3152-5p, hsa-miR-548aq-3p, hsa-miR-4774-3p, hsa-miR-342-5p, hsa-miR-329-3p, hsa-miR-4524b-3p, hsa-miR-3942-3p, hsa-let-7i-5p, hsa-miR-1229-3p, hsa-miR-548ae-5p,
hsa-miR-6848-5p, hsa-miR-6842-3p, hsa-miR-6762-5p, hsa-miR-324-3p, hsa-miR-548x-3p, hsa-miR-1199-3p, hsa-miR-6729-5p, hsa-miR-1252-3p, hsa-miR-766-5p, hsa-miR-3160-5p, hsa-miR-548bb-5p, hsa-miR-103a-3p, hsa-miR-4458, hsa-miR-3163, hsa-miR-6756-3p, hsa-miR-26a-5p, hsa-miR-3190-5p, hsa-miR-6499-5p, hsa-miR-6778-3p, hsa-let-7a-5p, hsa-miR-8054, hsa-miR-6858-5p, hsa-miR-4500, hsa-miR-548j-5p, hsa-miR-1264,
hsa-miR-7856-5p, hsa-miR-16-5p, hsa-miR-4793-5p, hsa-miR-18a-3p, hsa-miR-548ar-5p, hsa-miR-4715-3p, hsa-miR-185-3p, hsa-miR-1976, hsa-miR-4722-3p, hsa-miR-548h-3p, hsa-miR-98-5p, hsa-miR-548k, hsa-let-7g-5p, hsa-miR-6845-5p, hsa-miR-4738-3p, hsa-miR-4768-3p, hsa-miR-544a, hsa-miR-647, hsa-miR-3064-3p, hsa-miR-548au-5p, hsa-miR-191-3p, hsa-miR-193b-3p, hsa-miR-548g-3p, hsa-miR-4640-5p, hsa-miR-4433a-3p,
hsa-miR-939-3p, hsa-miR-1260a, hsa-miR-6800-3p, hsa-miR-877-3p, hsa-miR-4486, hsa-miR-548aj-3p, hsa-miR-7977, hsa-miR-1253, hsa-miR-8055, hsa-miR-548o-5p, hsa-miR-4293, hsa-miR-196b-5p, hsa-miR-1-3p, hsa-miR-374a-5p, hsa-miR-4766-5p, hsa-miR-7161-3p, hsa-miR-192-5p, hsa-miR-604, hsa-miR-548d-5p
